TSEN15
Homo sapiens, miEAA, miRTarBase mature

microRNAs (3):
hsa-let-7b-5p, hsa-miR-186-5p, hsa-miR-449a
